Organism: Homo sapiens
Source: miEAA, NPInter mature

microRNAs (31):
- hsa-miR-1200
- hsa-miR-1228-3p
- hsa-miR-125a-3p
- hsa-miR-125b-1-3p
- hsa-miR-1276
- hsa-miR-1298-5p
- hsa-miR-146a-3p
- hsa-miR-146b-3p
- hsa-miR-27a-3p
- hsa-miR-27b-3p
- hsa-miR-3120-3p
- hsa-miR-3179
- hsa-miR-377-3p
- hsa-miR-384
- hsa-miR-4251
- hsa-miR-4308
- hsa-miR-4311
- hsa-miR-4315
- hsa-miR-4319
- hsa-miR-4324
- hsa-miR-450b-3p
- hsa-miR-498-5p
- hsa-miR-511-5p
- hsa-miR-513a-3p
- hsa-miR-518a-3p
- hsa-miR-527
- hsa-miR-545-3p
- hsa-miR-548p
- hsa-miR-603
- hsa-miR-670-3p
- hsa-miR-7153-5p

microRNA set: LFNG
